cold sensitivity: decreased (inorganic phosphate)
Saccharomyces cerevisiae S288C, Saccharomyces Genome Database phenotype annotations

Parent terms: is a cold sensitivity: decreased

Genes whose perturbation gives this phenotype (9):
- PRO2 (glutamate-5-semialdehyde dehydrogenase): overexpression, homozygous diploid, reduced temperature (10°C), cold sensitivity is further decreased in the presence of Tryptophan PMID:25725023
- PCK1 (phosphoenolpyruvate carboxykinase PCK1): overexpression, homozygous diploid, reduced temperature (10°C), cold sensitivity is further decreased in the presence of Tryptophan PMID:25725023
- NSG2 (Nsg2p): overexpression, homozygous diploid, reduced temperature (10°C), cold sensitivity is further decreased in the presence of Tryptophan PMID:25725023
- PHO87 (SPX domain-containing inorganic phosphate transporter): overexpression, homozygous diploid, reduced temperature (10°C), cold sensitivity is further decreased in the presence of Tryptophan PMID:25725023
- GTR1 (Rag GTPase GTR1): overexpression, homozygous diploid, reduced temperature (10°C), cold sensitivity is further decreased in the presence of Tryptophan PMID:25725023
- CTO1 (Cto1p): overexpression, homozygous diploid, reduced temperature (10°C), cold sensitivity is further decreased in the presence of Tryptophan PMID:25725023
- TRP1 (phosphoribosylanthranilate isomerase TRP1): overexpression, homozygous diploid, reduced temperature (10°C), cold sensitivity is further decreased in the presence of Tryptophan PMID:25725023
- PHO90 (SPX domain-containing inorganic phosphate transporter): overexpression, homozygous diploid, reduced temperature (10°C), cold sensitivity is further decreased in the presence of Tryptophan PMID:25725023
- TAT1 (amino acid transporter TAT1): overexpression, homozygous diploid, reduced temperature (10°C), cold sensitivity is further decreased in the presence of Tryptophan PMID:25725023
